Organism: Drosophila melanogaster
Source: FlyEnrichr library GO Biological Process 2018
Set type: genes annotated to a Gene Ontology biological process

Genes (140):
alphaCOP, alphaSnap, aop, AP-1mu, AP-1sigma, AP-2alpha, AP-2sigma, Arf1, Arf4, Arr1, Atg6, bai, Bet3, Bet5, btsz, CanA1, CanB, CanB2, Golgin97, CG1116, CG15399, CG17819, CG18659, CG2747, CG31787,
CG33635, CG4074, CG5021, CG5104, Chc, CHOp24, cm, cnir, comm, comt, ct, dx, ema, EndoA, ex, Exo84, fab1, g, Galphaq, GCC185, GCC88, Gdi, gish, Golgin245, Gos28,
Hrs, Hsc70-1, Hsc70-4, IKKepsilon, kst, Lrrk, Membrin, mib1, opm, Past1, Pi3K59F, Ppt1, Rab1, Rab2, Rab21, Rab23, Rab26, Rab27, Rab3, Rab30, Rab32, Rab35, Rab39, Rab4, Rab5,
Rab6, Rab7, Rab8, Rab9, Rab9D, Rab9Db, Rab9E, RabX1, RabX2, RabX4, RabX5, RabX6, rb, Rbsn-5, Rep, Rho1, RhoBTB, RhoU, Rim, Rint1, rudhira, scat, scrib, Sec10, Sec15,
Sec22, Sec5, Sec6, Sec71, Sec8, shi, Snap24, Snap25, Snap29, Snx1, Snx3, Snx6, spin, spir, Syb, syd, Sytbeta, Syx13, Syx16, Syx17, Syx18, Syx1A, Trs20, Trs23, Trs31,
Trs33, Tsp42Ej, unc-104, Vamp7, Vps15, Vps16A, Vps2, Vps24, Vps26, Vps29, Vti1a, Vti1b, wash, WASp, Zw10

Gene list: vesicle-mediated transport (GO:0016192)
